# ISOGUVACINE

Organism: Homo sapiens
Source: DGIdb

Targets (9):
- GABRA5 (gamma-aminobutyric acid type A receptor subunit alpha5): agonist; GuideToPharmacology
- GABRR3 (gamma-aminobutyric acid type A receptor subunit rho3): agonist; GuideToPharmacology
- GABRA6 (gamma-aminobutyric acid type A receptor subunit alpha6): agonist; GuideToPharmacology
- GABRA2 (gamma-aminobutyric acid type A receptor subunit alpha2): agonist; GuideToPharmacology
- GABRA1 (gamma-aminobutyric acid type A receptor subunit alpha1): agonist; GuideToPharmacology
- GABRR2 (gamma-aminobutyric acid type A receptor subunit rho2): agonist; GuideToPharmacology
- GABRA4 (gamma-aminobutyric acid type A receptor subunit alpha4): agonist; GuideToPharmacology
- GABRR1 (gamma-aminobutyric acid type A receptor subunit rho1): agonist; GuideToPharmacology
- GABRA3 (gamma-aminobutyric acid type A receptor subunit alpha3): agonist; GuideToPharmacology
